Set: PMC9360325-DataSheet 3.xlsx-DEGs DLPSvsMLPS 71UP-Data File S3C Upregulated DEGs In DCATH-2 Trained LPS-stimulated dTHP-1 Cells IRF6
Species: Homo sapiens
Database: Enrichr library Rummagene transcription factors
Study: PMC9360325
Set type: gene sets mined from supplementary tables of open-access papers
Resource: https://rummagene.com/

Genes (74):
- ABCG2 (ATP binding cassette subfamily G member 2 (JR blood group))
- ABLIM3 (actin binding LIM protein family member 3)
- ACP5 (acid phosphatase 5, tartrate resistant)
- ADCY1 (adenylate cyclase 1)
- ADM2 (adrenomedullin 2)
- AFAP1L1 (actin filament associated protein 1 like 1)
- AHNAK2 (AHNAK nucleoprotein 2)
- ANP32B (acidic nuclear phosphoprotein 32 family member B)
- ATP6V0D2 (ATPase H+ transporting V0 subunit d2)
- CCL18 (C-C motif chemokine ligand 18)
- CCL3 (C-C motif chemokine ligand 3)
- CCL3L1 (C-C motif chemokine ligand 3 like 1)
- CCL3L3 (C-C motif chemokine ligand 3 like 3)
- CCRL2 (C-C motif chemokine receptor like 2)
- CD22 (CD22 molecule)
- CHIT1 (chitinase 1)
- COL6A3 (collagen type VI alpha 3 chain)
- CR1 (complement C3b/C4b receptor 1 (Knops blood group))
- CR1L (complement C3b/C4b receptor 1 like)
- CRTAM (cytotoxic and regulatory T cell molecule)
- CSF1 (colony stimulating factor 1)
- CSF2 (colony stimulating factor 2)
- CTTN (cortactin)
- CXCL1 (C-X-C motif chemokine ligand 1)
- CXCL2 (C-X-C motif chemokine ligand 2)
- CXCL3 (C-X-C motif chemokine ligand 3)
- DOCK3 (dedicator of cytokinesis 3)
- DYSF (dysferlin)
- EIF1 (eukaryotic translation initiation factor 1)
- EMP1 (epithelial membrane protein 1)
- FOXF1 (forkhead box F1)
- GDF15 (growth differentiation factor 15)
- GPNMB (glycoprotein nmb)
- HSPBAP1 (HSPB1 associated protein 1)
- IER3 (immediate early response 3)
- IL1A (interleukin 1 alpha)
- IL6 (interleukin 6)
- ITGA3 (integrin subunit alpha 3)
- ITGAX (integrin subunit alpha X)
- KCNJ5 (potassium inwardly rectifying channel subfamily J member 5)
- KCP (kielin cysteine rich BMP regulator)
- KLF2 (KLF transcription factor 2)
- LGALS3 (galectin 3)
- LIF (LIF interleukin 6 family cytokine)
- MAP1LC3B (microtubule associated protein 1 light chain 3 beta)
- MAP1LC3B2 (microtubule associated protein 1 light chain 3 beta 2)
- MATK (megakaryocyte-associated tyrosine kinase)
- MFSD2A (MFSD2 lysolipid transporter A, lysophospholipid)
- MYLK (myosin light chain kinase)
- OSCAR (osteoclast associated Ig-like receptor)
- PCDH1 (protocadherin 1)
- PPP1R27 (protein phosphatase 1 regulatory subunit 27)
- PPTC7 (protein phosphatase targeting COQ7)
- PRPF19 (pre-mRNA processing factor 19)
- PRXL2B (peroxiredoxin like 2B)
- PTGS2 (prostaglandin-endoperoxide synthase 2)
- RASGRF1 (Ras protein specific guanine nucleotide releasing factor 1)
- SEPTIN10 (septin 10)
- SEPTIN3 (septin 3)
- SERPINE1 (serpin family E member 1)
- SH3BP5 (SH3 domain binding protein 5)
- SLC12A8 (solute carrier family 12 member 8)
- SLC26A11 (solute carrier family 26 member 11)
- SPOCD1 (SPOC domain containing 1)
- SPTA1 (spectrin alpha, erythrocytic 1)
- TIE1 (tyrosine kinase with immunoglobulin like and EGF like domains 1)
- TM4SF19 (transmembrane 4 L six family member 19)
- TNF (tumor necrosis factor)
- TNFSF15 (TNF superfamily member 15)
- TRIB3 (tribbles pseudokinase 3)
- TRIM47 (tripartite motif containing 47)
- TRPM8 (transient receptor potential cation channel subfamily M member 8)
- VWA5A (von Willebrand factor A domain containing 5A)
- ZNF358 (zinc finger protein 358)
